cystic kidney disease
Xenopus laevis, Alliance of Genome Resources disease annotations

A kidney disease that is characterized by the formation of cysts (fluid-filled sacs) in and around the kidney.

Identifier: DOID:2975
Synonyms: cystic kidney; cystic kidney diseases; cystic kidneys; Cystic Renal Disease
Parent terms: is a kidney disease
Child terms with annotated genes: Senior-Loken syndrome (7); renal-hepatic-pancreatic dysplasia (2); autosomal dominant tubulointerstitial kidney disease 1 (1); Meckel syndrome 12 (3); polycystic kidney disease (49); Joubert Syndrome 2 (1); Joubert syndrome 4 (3); Joubert syndrome 7 (1); renal cysts and diabetes syndrome (2); ventriculomegaly - cystic kidney disease (2); cystic renal dysplasia (2); nephronophthisis (27); Multicystic Dysplastic Kidney (7)
Evidence codes: IEA electronic annotation

Associated genes (7):
- myc.S (MYC proto-oncogene, bHLH transcription factor S homeolog): implicated via orthology, IEA based on MYC (Hsa)
- bmp4.L (bone morphogenetic protein 4 L homeolog): implicated via orthology, IEA based on BMP4 (Hsa)
- myc.L (MYC proto-oncogene, bHLH transcription factor L homeolog): implicated via orthology, IEA based on MYC (Hsa)
- rpgrip1l.L (RPGRIP1-like L homeolog): implicated via orthology, IEA based on RPGRIP1L (Hsa)
- bmp4.S (bone morphogenetic protein 4 S homeolog): implicated via orthology, IEA based on BMP4 (Hsa)
- pdgfa.S (platelet derived growth factor subunit A S homeolog): marker via orthology, IEA based on PDGFA (Hsa)
- pdgfa.L (platelet derived growth factor subunit A L homeolog): marker via orthology, IEA based on PDGFA (Hsa)

Further genes annotated to more specific terms (85):
- ahi1.L (Abelson helper integration site 1 L homeolog)
- alg5.L (ALG5, dolichyl-phosphate beta-glucosyltransferase L homeolog)
- alg5.S (ALG5, dolichyl-phosphate beta-glucosyltransferase S homeolog)
- alg9.L (ALG9, alpha-1,2-mannosyltransferase L homeolog)
- anks6.L (ankyrin repeat and sterile alpha motif domain containing 6 L homeolog)
- bicc1.L (BicC family RNA binding protein 1 L homeolog)
- bicc1.S (BicC family RNA binding protein 1 S homeolog)
- c3.L (complement C3 L homeolog)
- c3.S (complement C3 S homeolog)
- c9.L (complement C9 L homeolog)
- cc2d2a.L (coiled-coil and C2 domain containing 2A L homeolog)
- cdc25a.L (cell division cycle 25A L homeolog)
- cdc25a.S (cell division cycle 25A S homeolog)
- cdkn1a.L (cyclin-dependent kinase inhibitor 1A L homeolog)
- cdkn1a.S (cyclin-dependent kinase inhibitor 1A S homeolog)
- cep164.L (centrosomal protein 164kDa L homeolog)
- cep164.S (centrosomal protein 164kDa S homeolog)
- cep290.L (centrosomal protein 290 L homeolog)
- cep83.L (centrosomal protein 83kDa L homeolog)
- cep83.S (centrosomal protein 83kDa S homeolog)
- cfb.L (complement factor B L homeolog)
- cfb.S (complement factor B S homeolog)
- crb2.L (crumbs 2, cell polarity complex component L homeolog)
- crb2.S (crumbs 2, cell polarity complex component S homeolog)
- dcdc2.L (doublecortin domain containing 2 L homeolog)
- dcdc2.S (doublecortin domain containing 2 S homeolog)
- dnajb11.L (DnaJ heat shock protein family (Hsp40) member B11 L homeolog)
- dnajb11.S (DnaJ heat shock protein family (Hsp40) member B11 S homeolog)
- dzip1l.L (DAZ interacting zinc finger protein 1-like L homeolog)
- dzip1l.S (DAZ interacting zinc finger protein 1-like S homeolog)
- edn1.L (endothelin 1 L homeolog)
- edn1.S (endothelin 1 S homeolog)
- fos.L (FBJ murine osteosarcoma viral oncogene homolog L homeolog)
- fos.S (FBJ murine osteosarcoma viral oncogene homolog S homeolog)
- ganab.L (glucosidase II alpha subunit L homeolog)
- ganab.S (glucosidase II alpha subunit S homeolog)
- glis2.L (GLIS family zinc finger 2 L homeolog)
- glis2.S (GLIS family zinc finger 2 S homeolog)
- gpbar1.L (G protein-coupled bile acid receptor 1 L homeolog)
- gpbar1.S (G protein-coupled bile acid receptor 1 S homeolog)
- hnf1b.L (HNF1 homeobox B L homeolog)
- hnf1b.S (HNF1 homeobox B S homeolog)
- ift140.L (intraflagellar transport 140 L homeolog)
- invs.L (inversin L homeolog)
- invs.S (inversin S homeolog)
- iqcb1.L (IQ motif containing B1 L homeolog)
- iqcb1p.S (IQ motif containing B1 pseudogene S homeolog)
- itf54.L (intraflagellar transport 54 L homeolog)
- itf54.S (intraflagellar transport 54 S homeolog)
- itga8.L (integrin subunit alpha 8 L homeolog)
- itga8.S (integrin subunit alpha 8 S homeolog)
- kif14.L (kinesin family member 14 L homeolog)
- kif14l.L (kinesin family member 14 like L homeolog)
- kif14l.S (kinesin family member 14 like S homeolog)
- lrp5.L (LDL receptor related protein 5 L homeolog)
- mapkbp1.L (mitogen-activated protein kinase binding protein 1 L homeolog)
- mapkbp1.S (mitogen-activated protein kinase binding protein 1 S homeolog)
- mks1.L (Meckel syndrome, type 1 L homeolog)
- mmp1.L (matrix metallopeptidase 1 L homeolog)
- mmp1.S (matrix metallopeptidase 1 S homeolog)
- mmp9.2.L (matrix metallopeptidase 9 gene 2 L homeolog)
- mmp9.2.S (matrix metallopeptidase 9 gene 2 S homeolog)
- mmp9.S (matrix metallopeptidase 9 gene 1 S homeolog)
- mtor.L (mechanistic target of rapamycin kinase L homeolog)
- nek8.S (NIMA-related kinase 8 S homeolog)
- nphp1.L (nephronophthisis 1 (juvenile) L homeolog)
- nphp3.L (nephronophthisis 3 (adolescent) L homeolog)
- nphp4.2.L (nephronophthisis 4, gene 2 L homeolog)
- pkd1.L (polycystin 1, transient receptor potential channel interacting L homeolog)
- pkd2.L (polycystin 2, transient receptor potential cation channel L homeolog)
- pkhd1.L (PKHD1 ciliary IPT domain containing fibrocystin/polyductin L homeolog)
- slc41a1.L (solute carrier family 41 member 1 L homeolog)
- slc41a1.S (solute carrier family 41 member 1 S homeolog)
- stat6.L (signal transducer and activator of transcription 6 L homeolog)
- stat6.S (signal transducer and activator of transcription 6 S homeolog)
- tbx18.L (T-box 18 L homeolog)
- tbx18.S (T-box 18 S homeolog)
- tmem107.L (transmembrane protein 107 L homeolog)
- tmem216.L (transmembrane protein 216 L homeolog)
- tmem67.S (transmembrane protein 67 S homeolog)
- ttc21b.L (tetratricopeptide repeat domain 21B L homeolog)
- umod.3.L (uromodulin (uromucoid, Tamm-Horsfall glycoprotein), gene 3 L homeolog)
- xpnpep3.L (X-prolyl aminopeptidase 3, mitochondrial L homeolog)
- znf423.L (zinc finger protein 423 L homeolog)
- znf423.S (zinc finger protein 423 S homeolog)
